# RP11-377K22.3

Organism: Homo sapiens
Source: miEAA, NPInter mature

microRNAs (3):
- hsa-miR-28-3p
- hsa-miR-3139
- hsa-miR-708-3p
